Organism: Homo sapiens
Source: MSigDB 2026.2.Hs, WikiPathways

Members (22):
- ATRX (ATRX chromatin remodeler)
- CHAF1A (chromatin assembly factor 1 subunit A)
- CHAF1B (chromatin assembly factor 1 subunit B)
- DAXX (death domain associated protein)
- H2BC12 (H2B clustered histone 12)
- H4C1 (H4 clustered histone 1)
- H4C11 (H4 clustered histone 11)
- H4C12 (H4 clustered histone 12)
- H4C13 (H4 clustered histone 13)
- H4C14 (H4 clustered histone 14)
- H4C15 (H4 clustered histone 15)
- H4C16 (H4 histone 16)
- H4C2 (H4 clustered histone 2)
- H4C3 (H4 clustered histone 3)
- H4C4 (H4 clustered histone 4)
- H4C5 (H4 clustered histone 5)
- H4C6 (H4 clustered histone 6)
- H4C8 (H4 clustered histone 8)
- H4C9 (H4 clustered histone 9)
- HIRA (histone cell cycle regulator)
- RBBP4 (RB binding protein 4, chromatin remodeling factor)
- SMIM40 (small integral membrane protein 40)

Set: WP_TESSADORI_BICKNELL_VAN_HAAFTEN_SYNDROME_VARIANTS_NUCLEOSOME_ASSEMBLY
Tessadori Bicknell van Haaften syndrome variants nucleosome assembly
Exact source: WP5573
